Cell type: Progenitor cell, Corneal epithelium
Species: Homo sapiens
Database: CellMarker 2.0
Papers: Cultured human corneal epithelial stem/progenitor cells derived from the corneal limbus. In vitro cellular & developmental biology. Animal 2010 (PMID 20844981)
Tissue: Corneal epithelium
Condition: normal

Marker genes (2):
- CKAP4 (cytoskeleton associated protein 4): experiment (PMID 20844981)
- Integrin beta-1: experiment (PMID 20844981)
